SILMITASERTIB
Homo sapiens, Probes & Drugs

Targets (62):
- SLK (STE20 like kinase): biochemical pActivity 6.66
- CLK4 (CDC like kinase 4): biochemical pActivity 7.96; cellular pActivity 8.59
- CLK3 (CDC like kinase 3): biochemical pActivity 7.39; cellular pActivity 7.11
- CDK1 (cyclin dependent kinase 1): biochemical pActivity 7.25
- DYRK1A (dual specificity tyrosine phosphorylation regulated kinase 1A): biochemical pActivity 8.17; cellular pActivity 7.95
- CLK2 (CDC like kinase 2): biochemical pActivity 8.4; cellular pActivity 8.55
- FLT3 (fms related receptor tyrosine kinase 3): biochemical pActivity 7.46
- PLK1 (polo like kinase 1): biochemical pActivity 6.17
- CSNK1G1 (casein kinase 1 gamma 1): biochemical pActivity 8.4
- RIPK3 (receptor interacting serine/threonine kinase 3): biochemical pActivity 5.66
- CSNK2B (casein kinase 2 beta): biochemical pActivity 9.0; cellular pActivity 7.0
- TP53RK (TP53 regulating kinase): biochemical pActivity 5.91
- CSNK1D (casein kinase 1 delta): biochemical pActivity 8.4
- RPS6KA6 (ribosomal protein S6 kinase A6): biochemical pActivity 5.46
- MAPKAPK2 (MAPK activated protein kinase 2): biochemical pActivity 5.28
- CDK2 (cyclin dependent kinase 2): biochemical pActivity 5.77
- PRKAG1 (protein kinase AMP-activated non-catalytic subunit gamma 1): biochemical pActivity 5.79
- CDK16 (cyclin dependent kinase 16): biochemical pActivity 5.92
- DYRK4 (dual specificity tyrosine phosphorylation regulated kinase 4): cellular pActivity 5.82
- DAPK3 (death associated protein kinase 3): inhibitor; biochemical pActivity 7.77
- CHEK1 (checkpoint kinase 1): biochemical pActivity 5.21
- TBK1 (TANK binding kinase 1): biochemical pActivity 7.46
- RPS6KA1 (ribosomal protein S6 kinase A1): biochemical pActivity 5.23
- PIM2 (Pim-2 proto-oncogene, serine/threonine kinase): biochemical pActivity 6.73
- PIM1 (Pim-1 proto-oncogene, serine/threonine kinase): inhibitor; biochemical pActivity 6.67
- CCNB1 (cyclin B1): biochemical pActivity 7.25
- PKN1 (protein kinase N1): biochemical pActivity 4.69
- CDK5 (cyclin dependent kinase 5): biochemical pActivity 6.29
- EIF2AK1 (eukaryotic translation initiation factor 2 alpha kinase 1): biochemical pActivity 5.78
- PDE4D (phosphodiesterase 4D): biochemical pActivity 6.0
- CSNK2A1 (casein kinase 2 alpha 1): biochemical pActivity 9.0; cellular pActivity 7.0
- CSNK2A3 (casein kinase 2 alpha 3): biochemical pActivity 8.74; cellular pActivity 5.64
- CLK1 (CDC like kinase 1): biochemical pActivity 7.92; cellular pActivity 8.06
- TYK2 (tyrosine kinase 2): biochemical pActivity 5.62
- PRKAA1 (protein kinase AMP-activated catalytic subunit alpha 1): biochemical pActivity 4.81
- CCNB2 (cyclin B2): biochemical pActivity 7.25
- MAP3K11 (mitogen-activated protein kinase kinase kinase 11): biochemical pActivity 5.53
- STK10 (serine/threonine kinase 10): biochemical pActivity 7.02
- PRKAG2 (protein kinase AMP-activated non-catalytic subunit gamma 2): biochemical pActivity 6.46
- DYRK2 (dual specificity tyrosine phosphorylation regulated kinase 2): cellular pActivity 7.0
- DYRK3 (dual specificity tyrosine phosphorylation regulated kinase 3): cellular pActivity 7.51
- PHKG2 (phosphorylase kinase catalytic subunit gamma 2): biochemical pActivity 5.46
- CSNK1E (casein kinase 1 epsilon): biochemical pActivity 8.4
- CSNK1A1 (casein kinase 1 alpha 1): biochemical pActivity 8.4
- GAK (cyclin G associated kinase): biochemical pActivity 5.29
- CDK7 (cyclin dependent kinase 7): biochemical pActivity 5.15
- BMPR2 (bone morphogenetic protein receptor type 2): biochemical pActivity 5.98
- HIPK3 (homeodomain interacting protein kinase 3): inhibitor; biochemical pActivity 7.35
- CSNK1G2 (casein kinase 1 gamma 2): biochemical pActivity 8.4
- STK26 (serine/threonine kinase 26): biochemical pActivity 5.77
- CSNK2A2 (casein kinase 2 alpha 2): biochemical pActivity 9.0; cellular pActivity 7.0
- TAOK1 (TAO kinase 1): biochemical pActivity 5.68
- CCNB3 (cyclin B3): biochemical pActivity 7.25
- ULK1 (unc-51 like autophagy activating kinase 1): biochemical pActivity 5.44
- GSK3B (glycogen synthase kinase 3 beta): biochemical pActivity 6.67; cellular pActivity 5.34
- MARK2 (microtubule affinity regulating kinase 2): biochemical pActivity 5.5
- DYRK1B (dual specificity tyrosine phosphorylation regulated kinase 1B): biochemical pActivity 8.19; cellular pActivity 8.28
- CILK1 (ciliogenesis associated kinase 1): biochemical pActivity 6.05
- CCNE1 (cyclin E1): cellular pActivity 5.75
- MAPKAPK3 (MAPK activated protein kinase 3): biochemical pActivity 7.58
- GSK3A (glycogen synthase kinase 3 alpha): biochemical pActivity 4.76
- PIP4K2C (phosphatidylinositol-5-phosphate 4-kinase type 2 gamma): biochemical pActivity 5.95
